mating projection
Candida tropicalis MYA-3404, Gene Ontology annotations

The projection formed by unicellular fungi in response to mating pheromone.

Identifier: GO:0005937
Parent terms: is a plasma membrane bounded cell projection
Child terms with annotated genes: mating projection base (1); mating projection tip (2); mating projection membrane (1)
Aspect: cellular component
Evidence codes: IEA electronic annotation

Genes annotated directly (1):
- CTRG_00478 (uncharacterized protein): located in, IEA

Further genes annotated to more specific terms (4):
FIG1 CDC12 MYO5 PRM1
